Organism: Homo sapiens
Source: Enrichr library Enrichr Users Contributed Lists 2020
Set type: gene lists contributed by users
Resource: https://maayanlab.cloud/Enrichr

Genes (268):
ADAP2 AIM2 ANO6 ANXA1 AOAH APOBEC3B APOBEC3D APOBEC3F APOBEC3G APOBEC3H APOL1 APOL2 APOL3 APOL4 APOL6 ATG7 ATP10A AXL BATF2 BATF3 BCL10 BEND6 BICD1 C1QA C1QB
C1QC C3AR1 CALHM6 CASP4 CASP5 CCDC71L CCDC88A CCL18 CCL3 CCL3L1 CCL3L3 CCL4 CCL4L1 CCL4L2 CCL8 CCR5 CD109 CD163 CD209 CD226 CD274 CD40 CD44 CD53 CD70
CD72 CD80 CD84 CD86 CDCP1 CFLAR CGAS CMKLR1 CMPK2 CNTLN CORO1C CRTAM CRYBG1 CSF1R CSF2RB CTSB CTSC CXCL10 CXCL11 CXCL9 CYBB CYTH4 DAPP1 DCBLD2 DCLRE1B
DDX60 DOCK11 DSE DTX3L EHD1 EHD4 ELK3 EPSTI1 EREG ESYT1 FAS FASLG FCER1G FCGR1A FCGR1BP FCGR2A FCGR2B FCGR2C FCGR3A FCGR3B FKBP15 FPR1 FPR2 FPR3 GAL3ST4
GBP1 GBP2 GBP3 GBP5 GIMAP4 GIT2 GJD3 GLIPR1 GLS GNA12 GNA13 GNAI2 GNGT2 GPATCH11 GPATCH2L GPR84 GPRC5C GRB2 GZMB GZMH HAPLN3 HAVCR2 HDX HID1 HIF1A
HK3 ICOS IDS IFIT3 IFNG IL12RB1 IL15 IL15RA IL18R1 IL21R IL27 IL2RA IL2RB IRF1 JAK2 KLRD1 LAIR1 LAIR2 LAP3 LCP1 LCP2 LHFPL2 LILRA1 LILRA2 LILRA3
LILRA4 LILRA6 LILRB1 LILRB2 LILRB5 LNPEP LRRC25 LYN LYPD5 LZTS3 MAFB MAN2A1 MAP7D3 MCOLN2 MCUB MDFIC MFSD1 MICA MICB MMP15 MNDA MOB1A MOB3A MPP1 MS4A6A
MS4A6E MYD88 MYO5A NBN NCKAP1L NCR1 NIPAL4 NLRC5 NRP2 NTAN1 NUB1 OPTN P2RX7 PARP12 PDCD1 PDCD1LG2 PI4K2A PIK3AP1 PIP4K2A PLAU PLEK PLGRKT PMAIP1 PML PNKD
PPP1R18 PSMB9 PTAFR PTPN22 PTPRC PYHIN1 RAB40A RAB40AL RAB40B RAB4A RAC2 RALB RANBP6 RASA2 RASAL2 RASSF4 RECQL RGS10 RHBDF2 RIC1 RIPK2 RNF213 ROR1 SAMD9L SAMHD1
SCIMP SH2B3 SIGLEC10 SIGLEC11 SIGLEC16 SLA2 SLAMF8 SLC22A23 SLC31A2 SLC9A7 SLCO2B1 SMURF2 SNX20 SPATS2L STAC STAMBPL1 STAT1 STK10 TAGAP TAP1 TAP2 TBX21 TCAF2 TCAF2C TFEC
TGFBI TICAM2 TIPARP TLR1 TLR8 TMEM106A TMEM131L TNFAIP3 TNFRSF9 TNFSF13B TRIM14 TSC22D2 TUBB6 UBA6 UBE2L6 VSIG4 ZNF267 ZYX

Set: enriched ffgret set
